Organism: Homo sapiens
Source: Enrichr library PheWeb 2019
Set type: genes mapped to variants associated with a trait
Resource: http://pheweb.sph.umich.edu/

Genes (17):
- TAB2 (TGF-beta activated kinase 1 (MAP3K7) binding protein 2)
- BMP7 (bone morphogenetic protein 7)
- APOC1 (apolipoprotein C1)
- GAB1 (GRB2 associated binding protein 1)
- CDC42EP1 (CDC42 effector protein 1)
- RP11-595B24.2
- ACTRT2 (actin related protein T2)
- PLA2G4A (phospholipase A2 group IVA)
- ITPR1 (inositol 1,4,5-trisphosphate receptor type 1)
- RP11-497E19.2
- APOE (apolipoprotein E)
- VRK1 (VRK serine/threonine kinase 1)
- SORCS2 (sortilin related VPS10 domain containing receptor 2)
- CARS1 (cysteinyl-tRNA synthetase 1)
- NCAM2 (neural cell adhesion molecule 2)
- SUN5 (Sad1 and UNC84 domain containing 5)
- SQSTM1 (sequestosome 1)

Gene set: Dementias
